Organism: Mus musculus
Source: TransmiR v3, literature

Activated microRNAs (1):
- mmu-mir-214: RAW264.7, ChIP, Luciferase reporter assay; PMID 35568813

Transcription factor: Atf1 (activating transcription factor 1)
